BENIDIPINE
Homo sapiens, Probes & Drugs

Targets (13):
- CACNB1 (calcium voltage-gated channel auxiliary subunit beta 1): antagonist
- CACNB4 (calcium voltage-gated channel auxiliary subunit beta 4): antagonist
- CACNA1F (calcium voltage-gated channel subunit alpha1 F): antagonist
- CACNA1H (calcium voltage-gated channel subunit alpha1 H): antagonist
- CACNA1G (calcium voltage-gated channel subunit alpha1 G): antagonist
- CACNA1D (calcium voltage-gated channel subunit alpha1 D): antagonist
- CACNA1A (calcium voltage-gated channel subunit alpha1 A): antagonist
- CACNB3 (calcium voltage-gated channel auxiliary subunit beta 3): antagonist
- CACNA1C (calcium voltage-gated channel subunit alpha1 C): antagonist
- CACNA1B (calcium voltage-gated channel subunit alpha1 B): antagonist
- CACNB2 (calcium voltage-gated channel auxiliary subunit beta 2): antagonist
- CACNA1I (calcium voltage-gated channel subunit alpha1 I): antagonist
- CACNA1S (calcium voltage-gated channel subunit alpha1 S): antagonist
